# GOMF_TRNA_BINDING

Organism: Mus musculus
Source: MSigDB 2026.2.Mm, GO molecular function

tRNA binding

Members (64):
Aars1, Adat3, Aimp1, Alkbh1, Alkbh8, Cars1, Ctu1, Ctu2, Dalrd3, Dus2, Ears2, Eef1a1, Eefsec, Eif2a, Eif2ak4, Eif2s3x, Eif2s3y, Eif5b, Elp1, Elp5, Fars2, Farsa, Gtpbp1, Gtsf1, Hsd17b10,
Iars1, Iars2, Ighmbp2, Kars1, Mettl1, Mrps27, Mtres1, Mtrfr, Nemf, Nsun6, Pstk, Ptcd1, Pus1, Qtrt2, Rars1, Rpl6, Rps10, Rpusd4, Sars1, Sars2, Sepsecs, Slfn2, Slfn8, Slfn9, Ssb,
Tert, Trmt10a, Trmt10b, Trmt10c, Trmt9b, Trnau1ap, Trnt1, Tyw5, Wdr6, Xpo5, Xpot, Yars1, Yars2, Yrdc

Exact source: GO:0000049
